# histone H4-K8 acetylation (GO:0043982)

Organism: Mus musculus
Source: miEAA, GO Annotations indirect mature

microRNAs (22):
- mmu-miR-340-5p
- mmu-miR-665-3p
- mmu-miR-181a-5p
- mmu-miR-5098
- mmu-miR-1264-3p
- mmu-miR-149-5p
- mmu-miR-410-3p
- mmu-miR-129-5p
- mmu-miR-466p-3p
- mmu-miR-128-3p
- mmu-miR-344e-3p
- mmu-miR-34b-5p
- mmu-miR-694
- mmu-miR-5127
- mmu-miR-124-3p
- mmu-miR-466c-3p
- mmu-miR-466b-3p
- mmu-miR-539-5p
- mmu-miR-344d-3p
- mmu-miR-24-3p
- mmu-miR-3062-5p
- mmu-miR-150-5p
